Disease: salivary gland disease
Species: Danio rerio
Database: Alliance of Genome Resources disease annotations
Description: A mouth disease located in the salivary gland.
Identifier: DOID:10854
Synonyms: non-neoplastic salivary gland disease; salivary gland diseases
Parent terms: is a mouth disease
Child terms with annotated genes: aplasia of lacrimal and salivary glands (2); sialadenitis (1); Salivary Gland Neoplasms (8); Xerostomia (96)
Evidence codes: IEA electronic annotation

Associated genes (2):
- chaf1b (chromatin assembly factor 1, subunit B): marker via orthology, IEA based on CHAF1B (Hsa)
- xrcc1 (X-ray repair complementing 1): marker via orthology, IEA based on XRCC1 (Hsa)

Further genes annotated to more specific terms (107):
aire apcs apoea apoeb bdnf ca2 cahz cast ccr11.1 ccr2 ccr7 cd28 cd4-1 cd40lg cldn10a cldn10b cldn10c cldn10d cldn10e crp3 crp4 crp5 crp6 crp7 cyp19a1a
cyp19a1b cyp1a e2f1 eslec fas fgf10a fgf10b gdnfa gdnfb gon4la gon4lb hmox1a hnrnph1 hnrnph1l icam3 id3 ifng1 ifng1r il10 il13 il1fma il23r il4 il6 kdr
lectin lta map3k14a mhc2d8.45b1 mhc2daa mhc2dab mhc2dbb mhc2dcb mhc2dga mhc2dgb mmp30 mmp9 mtus1a mtus1b muc5d nefla neflb nfkbiaa nfkbiab plag1 pon1 ptgs1 ptpn22 rorc rorca
rorcb satb1a satb1b sele selp si:busm1-194e12.8 si:ch211-125e6.11 si:ch211-125e6.14 si:ch211-125e6.5 si:dkey-241l7.2 si:dkey-241l7.3 si:dkey-241l7.4 si:dkey-241l7.5 si:dkey-241l7.6 st14a st14b stat4 tgfb1a tgfb1b thbs1a thbs1b tnfa tnfb tnfsf13b traf3ip2a
traf3ip2b txlna uchl1 vim viml zgc:123107 zgc:172053
